clathrin coat of trans-Golgi network vesicle (GO:0030130)
Homo sapiens, miEAA, GO Annotations indirect mature

microRNAs (61):
- hsa-miR-103a-3p
- hsa-miR-107
- hsa-miR-1180-3p
- hsa-miR-1184
- hsa-miR-1304-3p
- hsa-miR-1307-3p
- hsa-miR-148a-5p
- hsa-miR-15a-5p
- hsa-miR-15b-5p
- hsa-miR-16-5p
- hsa-miR-193a-3p
- hsa-miR-193b-3p
- hsa-miR-195-5p
- hsa-miR-203a-3p
- hsa-miR-2053
- hsa-miR-22-5p
- hsa-miR-221-3p
- hsa-miR-24-3p
- hsa-miR-29b-1-5p
- hsa-miR-30a-5p
- hsa-miR-30b-5p
- hsa-miR-3183
- hsa-miR-3191-5p
- hsa-miR-32-3p
- hsa-miR-324-3p
- hsa-miR-326
- hsa-miR-329-3p
- hsa-miR-330-5p
- hsa-miR-34a-5p
- hsa-miR-362-3p
- hsa-miR-383-5p
- hsa-miR-3941
- hsa-miR-424-5p
- hsa-miR-4284
- hsa-miR-4485-5p
- hsa-miR-4635
- hsa-miR-4638-5p
- hsa-miR-466
- hsa-miR-4672
- hsa-miR-4723-3p
- hsa-miR-4772-3p
- hsa-miR-4775
- hsa-miR-4783-3p
- hsa-miR-497-5p
- hsa-miR-498-5p
- hsa-miR-518c-5p
- hsa-miR-5584-3p
- hsa-miR-569
- hsa-miR-5693
- hsa-miR-5694
- hsa-miR-603
- hsa-miR-6741-3p
- hsa-miR-6764-3p
- hsa-miR-6769b-3p
- hsa-miR-6780a-3p
- hsa-miR-6817-3p
- hsa-miR-6824-3p
- hsa-miR-6838-5p
- hsa-miR-6875-3p
- hsa-miR-6890-3p
- hsa-miR-8485
